# Acanthosis nigricans

Organism: Homo sapiens
Source: Enrichr library Rare Diseases GeneRIF ARCHS4 Predictions
Set type: genes associated with a disease
Resource: https://www.ncbi.nlm.nih.gov/gene/about-generif

Genes (200):
ABL1 ABLIM3 ACACB ACADVL ACO1 ACTN1 ACTN4 ADIPOQ ADIPOR2 ADIRF AKT1 AKT1S1 ALDH4A1 ANKRD52 ANO6 AOC3 AQP7 ARHGAP35 ARHGEF17 ASPH ATRN BAG6 BCAR1 BOK C14orf180
CAPN2 CAV2 CAVIN1 CCND1 CD151 CDC42BPB CDC42EP1 CENPB CEP170B CHPF2 CHRDL1 CIDEC CLMP CLPTM1 CLUH CNOT12 COL18A1 CRIM1 CRTAP CTIF CTNNA1 CYB5R3 DDR2 DLST DOCK6
DVL1 ECM2 EHD2 EIF4G1 EMP1 EPAS1 EPB41L2 ERF EXT1 FKBP10 FKBP9 FLII FLNA FLNB FN1 FP325317.1 FRMD6 FZD4 G0S2 GANAB GAS6 GBF1 GCN1 GIPC1 GNA11
GNG12 GPAM GPD1 GPIHBP1 GSN H6PD HDLBP INF2 ITGA3 ITGA7 ITGB1 ITGB5 ITPR3 JCAD KANK2 KIF1C KIFC3 KIRREL1 LAMB1 LAMB2 LAMC1 LASP1 LEP LGALS1 LGALS3BP
LIPE LOXL2 LRP1 LRP5 LRRC59 LZTS2 MAP3K6 MAP4 MCAM MGAT4B MINK1 MOGS MPRIP MXRA7 MXRA8 MYH9 MYO1C MYOF NAGLU NDST1 NFE2L1 NHERF2 NIBAN2 NID1 NOMO1
NOMO2 NOP9 NPLOC4 NT5E NUCB1 OSMR P4HB PALM2AKAP2 PARVA PC PCOLCE2 PCYT2 PHLDB1 PIEZO1 PLIN4 PLOD1 PLOD3 PNPLA2 POFUT1 PTPRK PVR PXDC1 RAB11FIP5 RAD23B RANGAP1
RETSAT RHOC RP11-958N24.1 RRAS RRBP1 SCAF1 SDF4 SEC61A1 SEMA3G SETD7 SH3PXD2A SHB SHC1 SIK2 SLC12A4 SLC39A13 SLC39A14 SLC39A7 SLC4A2 SMTN SNX33 SORBS3 SPTBN1 STBD1 SURF4
SYDE1 SYNJ2 TAOK2 TEAD1 TGFBR2 TJP2 TMBIM1 TMEM184B TMEM63B TNFRSF12A TNS1 TNS2 TNS3 TRAM2 TRARG1 TRIO TSPAN4 TSPAN9 TUBB6 UBE3C WDR1 WFS1 ZC3H7B ZDHHC5 ZHX3
